negative regulation of coagulation
Homo sapiens, Harmonizome dataset GO Biological Process Annotations 2025

Any process that stops, prevents, or reduces the frequency, rate or extent of coagulation. (Gene Ontology, GO_0050819)

Link: http://amigo.geneontology.org/amigo/term/GO:0050819
Set type: biological process
Association: gene-biological process associations from curated gene annotations
Measurement: association by literature curation

Genes (15):
- PF4 (platelet factor 4)
- PROCR (protein C receptor)
- APOH (apolipoprotein H)
- PROC (protein C, inactivator of coagulation factors Va and VIIIa)
- THBD (thrombomodulin)
- HS3ST5 (heparan sulfate-glucosamine 3-sulfotransferase 5)
- SERPINE1 (serpin family E member 1)
- APOE (apolipoprotein E)
- TFPI (tissue factor pathway inhibitor)
- KNG1 (kininogen 1)
- ADTRP (androgen dependent TFPI regulating protein)
- EDN1 (endothelin 1)
- SERPINE2 (serpin family E member 2)
- VTN (vitronectin)
- TTF2 (transcription termination factor 2)
